Gene list: PMC2712597__F1
Species: Homo sapiens
Database: Harmonizome dataset PFOCR Pathway Figure Associations 2023
Description: Ubiquitin-like protein activation by E1 enzymes: the apex for downstream signalling pathways (Pathway Figure Optical Character Recognition, )
Study: PMC2712597
Link: https://pfocr.wikipathways.org/figures/PMC2712597__F1.html
Set type: pathway

Genes (12):
SUMO3, ATG12, ISG15, ATG7, NEDD8, GABARAPL2, UFM1, SUMO1, SUMO2, ATG3, UBA6, GABARAP
